# PMC8346236-NIHMS1724355-supplement-6.xlsx-HBEC Up genes-Tead peaks-Unnamed 3

Organism: Homo sapiens
Source: Enrichr library Rummagene signatures
Set type: gene sets mined from supplementary tables of open-access papers
Resource: https://rummagene.com/

Labelled up (22):
KLHDC7A, SLITRK6, EIF4EBP3, ABCA13, PPFIA3, ANKRD65, TMEM45A, PARP14, SLC60A1, SPATA24, TCN2, TRNP1, LRRN1, KRT15, SMPDL3A, PARP10, VWA1, ORMDL3, CRACR2B, DENND11, STING1, RSPH9

Study: PMC8346236
